Disease: central precocious puberty 2
Species: Homo sapiens
Database: Alliance of Genome Resources disease annotations
Description: A central precocious puberty that has material basis in heterozygous mutation on the paternal allele of the MKRN3 gene on chromosome 15q11.2.
Identifier: DOID:0112309
Synonyms: CPPB2; MKRN3-RELATED CONDITION; MKRN3-RELATED DISORDERS
Parent terms: is a autosomal dominant disease; is a central precocious puberty
Evidence codes: IAGP association of genotype and phenotype; IEA electronic annotation

Associated genes (1):
- MKRN3 (makorin ring finger protein 3): implicated, IAGP | implicated via orthology, IEA based on Mkrn3 (Mmu)
